# microtubule severing (GO:0051013)

Organism: Mus musculus
Source: miEAA, GO Annotations indirect mature

microRNAs (6):
mmu-miR-17-5p, mmu-miR-1958, mmu-miR-203-3p, mmu-miR-26a-5p, mmu-miR-30e-5p, mmu-miR-712-5p
